Organism: Rattus norvegicus
Source: Alliance of Genome Resources disease annotations
Evidence codes: IEA electronic annotation

Associated genes (1):
- Nup210l (nucleoporin 210-like): implicated via orthology, IEA based on NUP210L (Hsa)

Disease: spermatogenic failure 97
A spermatogenic failure characterized by male infertility due to oligoasthenoteratozoospermia with sperm that are immotile due to multiple morphologic abnormalities of the flagella, including absent, short, coiled, and irregular-caliber flagella, and a reduced concentration of sperm that has material basis in homozygous mutation in the NUP210L gene on chromosome 1p21.
Identifier: DOID:0070726
Synonyms: SPGF97
Parent terms: is a autosomal recessive disease; is a spermatogenic failure
